CLNS1A (Homo sapiens): relations recorded in curated interaction databases

CLNS1A interacts with ACTB (HPRD) [PMID 9359436]; ADCYAP1 (IntAct/BioGRID) [PMID 26186194, 28514442, 33961781]; AGAP1 (BioGRID) [PMID 35271311]; AGO2 (IntAct) [PMID 17932509]; AGO3 (IntAct/BioGRID) [PMID 19167051]; AHCY (IntAct) [PMID 28877994]; ALKBH3 (BioGRID) [PMID 25944111]; ALYREF (BioGRID) [PMID 35271311]; APPL2 (BioGRID) [PMID 35271311]; ARRB2 (IntAct/BioGRID) [PMID 17620599]; ATIC (BioGRID) [PMID 22939629]; BAP1 (BioGRID) [PMID 35446349]; BRD4 (BioGRID) [PMID 31239290]; C1orf115 (BioGRID) [PMID 33961781]; CALCOCO2 (BioGRID) [PMID 33545068]; CDCA5 (BioGRID) [PMID 31010829]; CDK7 (BioGRID) [PMID 36042349]; CDYL (BioGRID) [PMID 35271311]; CFTR (IntAct) [PMID 36012204]; CIC (BioGRID) [PMID 29844126]; CIRBP (BioGRID) [PMID 33961781, 35271311]; COPRS (BioGRID) [PMID 33961781, 35271311]; COPS6 (BioGRID) [PMID 35271311]; CRBN (BioGRID) [PMID 26990986]; CSNK2A1 (IntAct/BioGRID) [PMID 22113938].
CLNS1A interacts with CTBP1 (IntAct) [PMID 31041561]; CTPS1 (BioGRID) [PMID 22863883]; CTTN (IntAct) [PMID 28877994]; CUL3 (BioGRID) [PMID 35563538]; CYLD (BioGRID) [PMID 27591049]; DCK (BioGRID) [PMID 22850745]; DDAH2 (IntAct/BioGRID) [PMID 26186194, 28514442, 33961781]; DDX1 (BioGRID) [PMID 35271311]; DDX20 (BioGRID/HPRD) [PMID 11713266, 35271311]; DOK2 (IntAct/BioGRID) [PMID 31980649]; DUSP5 (BioGRID) [PMID 28675297]; EIF1AD (BioGRID) [PMID 35271311]; EIF4A2 (IntAct/HPRD) [PMID 16169070]; EIF4A3 (BioGRID) [PMID 23084401]; ELK4 (IntAct/BioGRID) [PMID 31980649]; EP300 (BioGRID) [PMID 33742100]; EPB41 (IntAct/BioGRID/HPRD) [PMID 9694734, 25416956, 35271311]; EPB41L1 (BioGRID) [PMID 33961781, 35271311]; EPB41L2 (IntAct/BioGRID) [PMID 28514442, 33961781, 35271311]; EPB41L3 (IntAct/BioGRID/HPRD) [PMID 16368544, 24366813, 33961781, 35271311]; ESR1 (BioGRID) [PMID 33731348]; FAM135A (BioGRID) [PMID 35271311]; FAM98A (BioGRID) [PMID 35271311]; FARP2 (IntAct/BioGRID) [PMID 28514442, 33961781, 35271311]; FAS (BioGRID) [PMID 34917906].
CLNS1A interacts with FAU (BioGRID) [PMID 35271311]; FBLN7 (BioGRID) [PMID 26186194, 33961781]; FBXO6 (BioGRID) [PMID 22268729]; FGF11 (BioGRID) [PMID 33961781]; FN1 (IntAct/BioGRID) [PMID 19738201]; FRMD7 (IntAct/BioGRID) [PMID 32296183]; FZR1 (BioGRID) [PMID 33306668]; G3BP1 (IntAct/BioGRID) [PMID 19615732]; GAR1 (IntAct/BioGRID) [PMID 26186194, 26496610, 28514442, 33961781, 35271311]; GEMIN2 (IntAct/HPRD) [PMID 11713266, 18984161]; GEMIN4 (BioGRID/HPRD) [PMID 11713266, 35271311]; GEMIN5 (BioGRID) [PMID 35271311]; HNRNPH1 (BioGRID) [PMID 35271311]; HNRNPH2 (BioGRID) [PMID 35271311]; HSPA12A (BioGRID) [PMID 33957083]; HSPA5 (BioGRID) [PMID 22863883, 36042349]; ITGA2B (BioGRID/HPRD) [PMID 15075326]; KDM3B (BioGRID) [PMID 35271311]; LAMP1 (BioGRID) [PMID 34079125]; LARP7 (BioGRID) [PMID 29845934]; LATS1 (BioGRID) [PMID 35941108]; LGALS1 (BioGRID) [PMID 22939629]; LGALS3 (BioGRID) [PMID 22939629]; LPP (BioGRID) [PMID 22939629]; LRRC47 (BioGRID) [PMID 35271311].
CLNS1A interacts with LRRK2 (IntAct) [PMID 24947832]; LSM1 (BioGRID) [PMID 29395067]; LSM10 (BioGRID) [PMID 16087681]; LSM11 (BioGRID) [PMID 16087681, 35271311]; LSM2 (IntAct/BioGRID) [PMID 22365833, 25416956, 29395067, 32296183, 35271311]; LSM3 (IntAct/BioGRID) [PMID 22365833, 25416956, 32296183, 33961781]; LSM4 (BioGRID) [PMID 33961781, 35271311]; LSM6 (IntAct/BioGRID) [PMID 22365833, 25416956, 28514442, 32296183, 33961781, 35271311]; MAGOH (BioGRID) [PMID 23084401]; MAPT (IntAct) [PMID 35063084]; MDH2 (BioGRID) [PMID 22939629]; MEPCE (BioGRID) [PMID 29845934]; MIF (BioGRID) [PMID 22939629]; MTCL1 (BioGRID) [PMID 35271311]; NAPA (IntAct) [PMID 28877994]; NAPG (IntAct) [PMID 28877994]; NCL (DIP) [PMID 19234465]; NDRG1 (BioGRID) [PMID 22939629]; NEDD8 (BioGRID) [PMID 22939629]; NEK4 (IntAct/BioGRID) [PMID 25798074]; NFE4 (IntAct/DIP/BioGRID) [PMID 19234465, 22689669]; NMRAL1 (BioGRID) [PMID 31796584]; NOB1 (BioGRID) [PMID 35271311]; NOS2 (BioGRID) [PMID 23438482]; NTRK1 (IntAct/BioGRID) [PMID 25921289, 35384245].
CLNS1A interacts with NUDCD2 (BioGRID) [PMID 32665550]; NUMA1 (BioGRID) [PMID 35271311]; ONECUT1 (BIND) [PMID 14988562]; OSTF1 (BioGRID) [PMID 22939629]; P4HB (BioGRID) [PMID 22863883]; PAGE4 (BioGRID) [PMID 32698014]; PAN2 (BioGRID) [PMID 23398456]; PDCD10 (BioGRID) [PMID 22863883]; PDIA6 (BioGRID) [PMID 22939629]; PDLIM1 (BioGRID) [PMID 22939629]; PEX14 (BioGRID) [PMID 35271311]; PFDN2 (BioGRID) [PMID 22863883]; PGAM1 (BioGRID) [PMID 22939629]; PHGDH (IntAct) [PMID 28877994]; PIR (BioGRID) [PMID 22939629]; PLEKHA7 (IntAct) [PMID 28877994]; PLIN3 (BioGRID) [PMID 22939629]; PLK4 (IntAct/BioGRID) [PMID 24981860]; PLS3 (BioGRID) [PMID 22939629]; PPA1 (BioGRID) [PMID 22939629]; PPP1R15A (IntAct) [PMID 29109149]; PPP2CA (BioGRID) [PMID 22939629]; PPP4R2 (BioGRID) [PMID 22939629]; PRKN (BioGRID) [PMID 35256949]; PRMT1 (BioGRID) [PMID 34728620, 35831314].
CLNS1A interacts with PRMT5 (IntAct/DIP/BioGRID/HPRD) [PMID 9556550, 11713266, 11756452, 18984161, 19234465, 19520849 and 5 more]; PSMA5 (BioGRID) [PMID 22939629]; PTMS (BioGRID) [PMID 22939629]; PTP4A2 (BioGRID) [PMID 28675297]; PTPN3 (BioGRID) [PMID 28675297]; PTPRG (IntAct/BioGRID) [PMID 27880917]; PUM1 (BioGRID) [PMID 22939629]; RAB5A (IntAct/BioGRID) [PMID 31980649]; RAC1 (BioGRID) [PMID 22939629]; RAD23A (BioGRID) [PMID 22939629]; RBFOX1 (BioGRID) [PMID 33961781]; RBFOX2 (IntAct/BioGRID) [PMID 26186194, 28514442, 33961781]; RC3H1 (BioGRID) [PMID 30209976]; RC3H2 (BioGRID) [PMID 30209976]; RECQL4 (BioGRID) [PMID 29229926]; RHOA (BioGRID) [PMID 22939629]; RIGI (BioGRID) [PMID 32513696]; RIOK1 (IntAct/BioGRID) [PMID 21081503, 32707033, 35271311]; RNF113A (BioGRID) [PMID 35819319]; RNF123 (BioGRID) [PMID 29676528]; RPL15 (IntAct/BioGRID) [PMID 28514442, 33961781]; RPN1 (IntAct) [PMID 28877994]; RPRD1B (IntAct) [PMID 28877994]; RPS2 (IntAct/BioGRID) [PMID 26186194, 28514442, 33961781]; RPS21 (BioGRID) [PMID 22939629].
CLNS1A interacts with RPS27A (BioGRID) [PMID 22939629]; RPS6KB2 (BioGRID) [PMID 25324306]; RPSA (IntAct) [PMID 28877994]; RRBP1 (IntAct) [PMID 28877994]; RSPRY1 (IntAct) [PMID 28877994]; RTRAF (BioGRID) [PMID 35271311]; S100A6 (BioGRID) [PMID 22939629]; SAFB (IntAct) [PMID 28877994]; SDC4 (IntAct) [PMID 28877994]; SEC13 (IntAct) [PMID 28877994]; SEC23A (IntAct) [PMID 28877994]; SEC23B (IntAct) [PMID 28877994]; SEC24A (BioGRID) [PMID 22939629]; SEC24C (IntAct/BioGRID) [PMID 22939629, 28877994]; SEH1L (IntAct) [PMID 28877994]; SEMA7A (IntAct) [PMID 28877994]; SEPHS1 (IntAct) [PMID 28877994]; SEPTIN2 (IntAct) [PMID 28877994]; SEPTIN7 (IntAct) [PMID 28877994]; SERPINH1 (IntAct) [PMID 28877994]; SET (IntAct) [PMID 28877994]; SETD1A (IntAct) [PMID 28877994]; SF1 (IntAct) [PMID 28877994]; SFPQ (IntAct) [PMID 28877994]; SGF29 (IntAct) [PMID 28877994].
CLNS1A interacts with SGTA (IntAct) [PMID 28877994]; SH3GL1 (IntAct) [PMID 28877994]; SH3KBP1 (IntAct) [PMID 28877994]; SHKBP1 (IntAct) [PMID 28877994]; SIPA1L3 (IntAct) [PMID 28877994]; SLBP (IntAct) [PMID 28877994]; SMN1 (IntAct/BioGRID/HPRD) [PMID 11713266, 18984161, 28877994, 35271311]; SMN2 (IntAct/BioGRID/HPRD) [PMID 11713266, 18984161, 28877994, 35271311]; SMTN (IntAct) [PMID 28877994]; SMURF1 (BioGRID) [PMID 23184937]; SNAI1 (BioGRID) [PMID 29331416]; SNRNP70 (IntAct) [PMID 28877994]; SNRPB (IntAct/BioGRID/HPRD) [PMID 11713266, 11747828, 18984161, 22365833, 32296183, 33961781 and 2 more]; SNRPD1 (IntAct/BioGRID) [PMID 11713266, 18984161, 21081503, 22365833, 25416956, 32296183 and 2 more]; SNRPD2 (IntAct/BioGRID) [PMID 11713266, 18984161, 21081503, 22365833, 25416956, 32296183 and 2 more]; SNRPD3 (IntAct/BioGRID) [PMID 11713266, 18984161, 19520849, 21081503, 21988832, 22365833 and 4 more]; SNRPE (IntAct/BioGRID) [PMID 11713266, 18984161, 28514442, 33961781, 35271311, 35831314]; SNRPF (IntAct/BioGRID) [PMID 18984161, 22365833, 28514442, 33961781, 35271311]; SNRPG (IntAct/BioGRID) [PMID 18984161, 25416956, 28514442, 32296183, 33961781]; SNRPGP15 (IntAct) [PMID 28514442]; SNRPN (IntAct/BioGRID/HPRD) [PMID 11713266, 28514442, 33961781]; SNW1 (IntAct) [PMID 28877994]; SNX12 (BioGRID) [PMID 22939629]; SNX9 (IntAct) [PMID 28877994]; SORBS1 (IntAct) [PMID 28877994].
CLNS1A interacts with SORBS2 (IntAct) [PMID 28877994]; SPINT1 (IntAct) [PMID 28877994]; SPTAN1 (IntAct) [PMID 28877994]; SPTBN1 (IntAct) [PMID 28877994]; SQSTM1 (IntAct) [PMID 28877994]; SRC (IntAct) [PMID 28877994]; SRRM2 (IntAct) [PMID 28877994]; SRRT (IntAct) [PMID 28877994]; SSR1 (IntAct) [PMID 28877994]; STOML2 (IntAct) [PMID 28877994]; STON2 (IntAct) [PMID 28877994]; SYNCRIP (BioGRID) [PMID 35271311]; TAF1 (BIND) [PMID 12808131]; TGFB1 (BioGRID) [PMID 27684187]; TMEM17 (IntAct/BioGRID) [PMID 26638075]; TPD52L2 (BioGRID) [PMID 22939629]; TRIM14 (BioGRID) [PMID 29053956]; TRIM25 (BioGRID) [PMID 29117863]; TRIM67 (BioGRID) [PMID 36215168]; TRIP6 (BioGRID) [PMID 22939629]; TRNT1 (BioGRID) [PMID 22863883]; TSR1 (BioGRID) [PMID 35271311]; UBA2 (BioGRID) [PMID 22939629]; UBA52 (BioGRID) [PMID 22939629]; UBB (BioGRID) [PMID 22939629].
CLNS1A interacts with UBC (BioGRID) [PMID 22939629]; UBE2M (BioGRID) [PMID 28581483]; UBL4A (BioGRID) [PMID 23246001]; UBQLN1 (BioGRID) [PMID 22939629]; UBXN1 (BioGRID) [PMID 22939629]; UFC1 (BioGRID) [PMID 22939629]; UFL1 (BioGRID) [PMID 32807901]; ULK2 (IntAct) [PMID 20562859]; USP5 (BioGRID) [PMID 22863883]; VBP1 (BioGRID) [PMID 22939629]; VIRMA (BioGRID) [PMID 29507755]; VRK1 (BioGRID) [PMID 35271311]; VRK3 (BioGRID) [PMID 28927264]; WDR3 (BioGRID) [PMID 35271311]; WDR45 (BioGRID) [PMID 18984161]; WDR6 (BioGRID) [PMID 35271311]; WDR77 (IntAct/BioGRID) [PMID 11756452, 18984161, 21081503, 28977470, 35271311, 35831314]; WIZ (BioGRID) [PMID 35271311]; YWHAE (BioGRID) [PMID 20462248]; ZNHIT2 (BioGRID) [PMID 35271311]; ZRANB1 (BioGRID) [PMID 35944360].
CLNS1A is in a complex with DDX20 (CORUM) [PMID 11713266]; GEMIN2 (CORUM) [PMID 11713266]; GEMIN4 (CORUM) [PMID 11713266]; PRMT5 (IntAct/CORUM) [PMID 11713266, 11756452, 12972618, 14681455, 21081503, 34358446]; SMN1 (CORUM) [PMID 11713266]; SMN2 (CORUM) [PMID 11713266]; SNRPB (CORUM) [PMID 11713266]; SNRPD1 (CORUM) [PMID 11713266]; SNRPD2 (CORUM) [PMID 11713266]; SNRPD3 (CORUM) [PMID 11713266]; SNRPE (CORUM) [PMID 11713266]; SNRPF (CORUM) [PMID 11713266]; SNRPG (CORUM) [PMID 11713266]; WDR77 (IntAct/CORUM) [PMID 11756452, 12972618, 14681455, 21081503, 34358446].